# decreased size of the tail

Organism: Xenopus laevis
Source: Xenbase phenotype annotations

An abnormal reduction in the size of the tail.

Genes whose perturbation gives this phenotype (32):
- abl2.L (ABL proto-oncogene 2, non-receptor tyrosine kinase L homeolog): mRNA injection PMID:22305799; morpholino injection PMID:22305799
- abl2.S (ABL proto-oncogene 2, non-receptor tyrosine kinase S homeolog): mRNA injection PMID:22305799; morpholino injection PMID:22305799
- ccdc88c.L (coiled-coil domain containing 88C L homeolog): mRNA injection PMID:16026968
- ccdc88c.S (coiled-coil domain containing 88C S homeolog): mRNA injection PMID:16026968
- cd38.L (CD38 molecule L homeolog): morpholino injection PMID:22223651
- fgfr1.L (fibroblast growth factor receptor 1 L homeolog): mRNA injection PMID:12533793
- fgfr1.S (fibroblast growth factor receptor 1 S homeolog): mRNA injection PMID:12533793
- hira.L (histone cell cycle regulator L homeolog): morpholino injection PMID:22813747
- hira.S (histone cell cycle regulator S homeolog): morpholino injection PMID:22813747
- lef1.L (lymphoid enhancer binding factor 1 L homeolog): morpholino injection PMID:16291789
- lef1.S (lymphoid enhancer binding factor 1 S homeolog): morpholino injection PMID:16291789
- mab21l3.S (mab-21-like 3 S homeolog): morpholino injection PMID:22609272
- nog4.L (noggin 4 L homeolog): morpholino injection PMID:26973133
- nog4.S (noggin 4 S homeolog): morpholino injection PMID:26973133
- otx2.L (orthodenticle homeobox 2 L homeolog): mRNA injection PMID:16169711
- otx2.S (orthodenticle homeobox 2 S homeolog): mRNA injection PMID:16169711
- sia1.L (siamois homeodomain 1 L homeolog): mRNA injection PMID:21295564
- sia2.S (siamois homeodomain 2 S homeolog): mRNA injection PMID:21295564
- smurf1.L (SMAD specific E3 ubiquitin protein ligase 1 L homeolog): morpholino injection PMID:22674516
- smurf1.S (SMAD specific E3 ubiquitin protein ligase 1 S homeolog): morpholino injection PMID:22674516
- smurf2.L (SMAD specific E3 ubiquitin protein ligase 2 L homeolog): morpholino injection PMID:22674516
- smurf2.S (SMAD specific E3 ubiquitin protein ligase 2 S homeolog): morpholino injection PMID:22674516
- tcf7.S (transcription factor 7 S homeolog): morpholino injection PMID:16291789
- tcf7l1.L (transcription factor 7 like 1 L homeolog): morpholino injection PMID:16291789
- tcf7l1.S (transcription factor 7 like 1 S homeolog): morpholino injection PMID:16291789
- wdr5.L (WD repeat domain 5 L homeolog): morpholino injection PMID:22813747
- wdr5.S (WD repeat domain 5 S homeolog): morpholino injection PMID:22813747
- wnt8a.L (Wnt family member 8A L homeolog): morpholino injection PMID:27068107
- wnt8a.S (Wnt family member 8A S homeolog): morpholino injection PMID:27068107
- xiap.L (X-linked inhibitor of apoptosis L homeolog): morpholino injection PMID:22304967
- zic3.L (Zic family member 3 L homeolog): morpholino injection PMID:22285814
- zic3.S (Zic family member 3 S homeolog): morpholino injection PMID:22285814

Identifier: XPO:0103365
Synonyms: abnormally small tail
